# Atrioventricular Septal Defect 2

Organism: Rattus norvegicus
Source: Rat Genome Database disease ontology annotations
Evidence codes: ISO sequence orthology

Genes annotated directly (1):
- Creld1 (CRELD disulfide isomerase 1): ISO from ClinVar PMID:16199547 | susceptibility, ISO from OMIM

Identifier: DOID:9009051
Synonyms: AVSD2; CRELD1-RELATED CONDITION
Parent terms: is a atrioventricular septal defect
